Eif2s2
Mus musculus, miEAA, miRTarBase mature

microRNAs (2):
- mmu-miR-5101
- mmu-miR-669b-5p
